Gene-disease associations from all sources, text mining included, DisGeNET
Organism: Homo sapiens

Kerion celsi: IL17A
Ketoacidosis: ACAT1
Ketoacidosis due to acute alcohol intoxication: ALB
Ketonemia: SLC5A2, F2, GCG, INSR
Keutel syndrome: MGP, C12orf60, ARSL, GGCX
Kidney Cortex Necrosis: AGT, AZIN2, GADL1
Kidney crystallization: REN
Kidney damage: COL4A5, UMOD, PLCE1, ARL6, TMEM67
Kidney infection acute: PADI4
Kidney problem: TBXT, VEGFA
Kidney replacement disorder: UMOD
Kienbock Disease: MMP2, SERPINE1
King Denborough syndrome: RYR1
Kininogen Deficiency, Total: KNG1
Kinked brainstem: KIAA1109
Kinsbourne Syndrome: POMC, GPI
Klebsiella oxytoca infection: REM1
Klebsiella sepsis: RENBP
Klein's Syndrome: PAX3, SNAI2, AEBP2, DCTN6
Kleine-Levin Syndrome: HLA-DQB1, COMT, HCRT, SMUG1, LMOD3
Klippel Feil syndrome recessive type: MEOX1, RIPPLY2
Klippel-Feil anomaly: MEOX1
Klippel-Feil deformity, conductive deafness, and absent vagina: WNT4
Knee arthropathy: SMUG1
Knee joint laxity: ACLY
Knee reflex absent: DYNC1H1, LIFR, PTPN11, MFN2, KLHL9
Knee stiff: GFER, GJA1, SGSH, SPAG9, PANK2
Kniest dysplasia: COL2A1, SULT2A1, ZAP70, SEMA3A
Knobloch Syndrome, Type I: COL18A1, SLC19A1
Knobloch syndrome: COL18A1, ADAMTS18
Knot (abnormality): CRP
Knuckle pads: KRT9, CAST, PSS
Knuckle pads, leuconychia and sensorineural deafness: GJB2
Kocher-Debre-Semelaigne syndrome: SMN1
Kommerell's diverticulum: PIF1, DCD
Kounis Syndrome: CTSD, PLA2G15, ACSS2, ACCS
Kowarski syndrome: GH1, CSHL1
Krause-Kivlin syndrome: B3GLCT, B3GALT1, POFUT2, ADAMTS9, ADAMTS20
Kuru: PRNP
Kuskokwim disease: FKBP10
